Organism: Mus musculus
Source: Alliance of Genome Resources curated wild-type expression
Aspect: anatomical structure

Genes expressed here (3):
- Pla2g1b (phospholipase A2, group IB, pancreas): (TS28, RNA in situ) PMID:11313018
- Pdx1 (pancreatic and duodenal homeobox 1): (TS28, knock-in reporter) PMID:16794995
- Prkd3 (protein kinase D3): (TS24, immunohistochemistry) PMID:18439271

Structure: duodenum submucosa
Identifier: EMAPA:27239
Parent terms: part of duodenum
